GO term: tyrosyl-tRNA aminoacylation
Species: Gallus gallus
Database: Gene Ontology annotations
Description: The process of coupling tyrosine to tyrosyl-tRNA, catalyzed by tyrosyl-tRNA synthetase. The tyrosyl-tRNA synthetase is a class-I synthetase. The activated amino acid is transferred to the 2'-OH group of a tyrosine-accetping tRNA. The 2'-O-aminoacyl-tRNA will ultimately migrate to the 3' position via transesterification.
Identifier: GO:0006437
Parent terms: is a tRNA aminoacylation for protein translation
Child terms with annotated genes: mitochondrial tyrosyl-tRNA aminoacylation (1)
Aspect: biological process
Evidence codes: IEA electronic annotation

Genes annotated directly (2):
- YARS (tyrosyl-tRNA synthetase): involved in, IEA
- YARS2 (tyrosyl-tRNA synthetase 2): involved in, IEA
